Organism: Mus musculus
Source: miEAA, GO Annotations indirect mature

microRNAs (85):
mmu-miR-466j mmu-miR-466d-5p mmu-miR-466k mmu-miR-17-5p mmu-miR-466a-5p mmu-miR-1954 mmu-miR-543-3p mmu-miR-1933-5p mmu-miR-669m-5p mmu-miR-665-3p mmu-miR-3102-3p mmu-miR-216b-5p mmu-miR-26a-5p mmu-miR-3064-5p mmu-miR-181d-5p mmu-miR-5125 mmu-miR-466i-5p mmu-miR-377-3p mmu-miR-1896 mmu-miR-344d-3p mmu-miR-433-3p mmu-miR-692 mmu-miR-3089-5p mmu-miR-344e-3p mmu-miR-335-3p
mmu-miR-466h-5p mmu-miR-3062-5p mmu-miR-5098 mmu-miR-324-3p mmu-miR-511-3p mmu-miR-410-3p mmu-miR-3093-5p mmu-miR-1199-5p mmu-miR-181c-5p mmu-miR-466o-3p mmu-miR-1187 mmu-miR-362-3p mmu-miR-466f mmu-miR-1306-5p mmu-miR-466p-3p mmu-miR-143-3p mmu-miR-466m-3p mmu-miR-466e-5p mmu-miR-1970 mmu-miR-706 mmu-miR-7b-5p mmu-miR-132-3p mmu-miR-466i-3p mmu-miR-1195 mmu-miR-804
mmu-miR-466g mmu-miR-466b-3p mmu-miR-466l-5p mmu-miR-3085-3p mmu-miR-3473c mmu-miR-466c-3p mmu-miR-599 mmu-miR-590-3p mmu-miR-20a-5p mmu-miR-216a-5p mmu-miR-466m-5p mmu-miR-34b-5p mmu-miR-136-5p mmu-miR-532-5p mmu-miR-1198-5p mmu-miR-181a-5p mmu-miR-342-3p mmu-miR-3110-5p mmu-miR-709 mmu-miR-511-5p mmu-miR-1264-3p mmu-miR-15a-5p mmu-miR-298-5p mmu-let-7b-5p mmu-miR-466n-5p
mmu-miR-330-5p mmu-miR-5135 mmu-miR-329-3p mmu-miR-466p-5p mmu-miR-181b-5p mmu-miR-466f-3p mmu-miR-149-5p mmu-miR-326-3p mmu-miR-340-5p mmu-miR-466f-5p

microRNA set: histone H3 acetylation (GO:0043966)
